# pontocerebellar hypoplasia type 6

Organism: Xenopus tropicalis
Source: Alliance of Genome Resources disease annotations
Evidence codes: IEA electronic annotation

A pontocerebellar hypoplasia that is characterized by olivopontocerebellar hypoplasia and developmental delay, has material basis in autosomal recessive inheritance of mutation in the RARS2 gene.

Associated genes (1):
- rars2 (arginyl-tRNA synthetase 2, mitochondrial): implicated via orthology, IEA based on MSR1 (Sce), RARS2 (Hsa)

Identifier: DOID:0060275
Synonyms: fatal infantile encephalopathy with mitochondrial respiratory chain defects; PCH6; RARS2-RELATED CONDITION
Parent terms: is a pontocerebellar hypoplasia
